# alcoholic neuropathy

Organism: Homo sapiens
Source: Alliance of Genome Resources disease annotations
Evidence codes: IEA electronic annotation

A condition where damage to the peripheral nervous system (including the peripheral elements of the autonomic nervous system) is associated with chronic ingestion of alcoholic beverages. The disorder may be caused by a direct effect of alcohol, an associated nutritional deficiency, or a combination of factors. Clinical manifestations include variable degrees of weakness; ATROPHY; PARESTHESIAS; pain; loss of reflexes; sensory loss; diaphoresis; and postural hypotension. (From Arch Neurol 1995;52(1):45-51; Adams et al., Principles of Neurology, 6th ed, p1146)

Associated genes (5):
- GRM5 (glutamate metabotropic receptor 5): marker via orthology, IEA based on Grm5 (Rno)
- IGF1 (insulin like growth factor 1): marker via orthology, IEA based on Igf1 (Rno)
- IGF1R (insulin like growth factor 1 receptor): marker via orthology, IEA based on Igf1r (Rno)
- IGF2 (insulin like growth factor 2): marker via orthology, IEA based on Igf2 (Rno)
- NR3C1 (nuclear receptor subfamily 3 group C member 1): implicated via orthology, IEA based on Nr3c1 (Rno)

Identifier: DOID:14183
Synonyms: alcoholic axonal neuropathies; Alcoholic Axonal Neuropathy; Alcoholic Neuropathies; Alcoholic Polyneuritides; Alcoholic Polyneuritis; Alcoholic Polyneuropathies
Parent terms: is a polyneuropathy; is a inflammatory and toxic neuropathy; is a Alcohol-Induced Disorders, Nervous System
